Organism: Rattus norvegicus
Source: miEAA, GO Annotations indirect mature

microRNAs (6):
- rno-miR-24-3p
- rno-miR-298-5p
- rno-miR-29a-3p
- rno-miR-29b-3p
- rno-miR-29c-3p
- rno-miR-497-5p

microRNA set: regulated exocytosis (GO:0045055)
